# negative regulation of ATP biosynthetic process (GO:2001170)

Organism: Rattus norvegicus
Source: miEAA, GO Annotations indirect mature

microRNAs (2):
rno-miR-7b, rno-miR-7a-5p
